Organism: Homo sapiens
Source: GenCC gene-disease validity submissions

Genes (1):
- NOP10 (NOP10 ribonucleoprotein): limited (autosomal recessive, Ambry Genetics); strong (autosomal recessive, Labcorp Genetics (formerly Invitae)) PMID:17507419 PMID:20008900; moderate (autosomal recessive, G2P) PMID:17507419

Disease: dyskeratosis congenita, autosomal recessive 1
Identifier: MONDO:0009136
